microRNA set: negative regulation of metalloendopeptidase activity involved in amyloid precursor protein catabolic process (GO:1902963)
Species: Homo sapiens
Database: miEAA, GO Annotations indirect mature

microRNAs (22):
hsa-miR-1-3p, hsa-miR-1184, hsa-miR-1205, hsa-miR-1229-3p, hsa-miR-124-3p, hsa-miR-127-5p, hsa-miR-155-5p, hsa-miR-17-3p, hsa-miR-205-5p, hsa-miR-30a-5p, hsa-miR-30b-5p, hsa-miR-30c-5p, hsa-miR-30d-5p, hsa-miR-30e-5p, hsa-miR-3121-3p, hsa-miR-3158-5p, hsa-miR-3163, hsa-miR-4760-3p, hsa-miR-5007-3p, hsa-miR-510-3p, hsa-miR-889-3p, hsa-miR-98-5p
